# Glucosylceramide (d18:1/24:1(15Z))

Organism: Homo sapiens
Source: Harmonizome dataset HMDB Metabolites of Enzymes
Set type: metabolite
Association: protein-metabolite associations by manual literature curation
Measurement: association by literature curation

Genes (60):
- ABCA7 (ATP binding cassette subfamily A member 7)
- ACER1 (alkaline ceramidase 1)
- ACER2 (alkaline ceramidase 2)
- ASAH1 (N-acylsphingosine amidohydrolase 1)
- ASAH2 (N-acylsphingosine amidohydrolase 2)
- ASAH2B (N-acylsphingosine amidohydrolase 2B)
- B3GALT5 (beta-1,3-galactosyltransferase 5)
- B3GNT5 (UDP-GlcNAc:betaGal beta-1,3-N-acetylglucosaminyltransferase 5)
- B4GALT6 (beta-1,4-galactosyltransferase 6)
- CD1A (CD1a molecule)
- CD1B (CD1b molecule)
- CD1C (CD1c molecule)
- CD1D (CD1d molecule)
- CD1E (CD1e molecule)
- CERS1 (ceramide synthase 1)
- CERS5 (ceramide synthase 5)
- CERT1 (ceramide transporter 1)
- CPTP (ceramide-1-phosphate transfer protein)
- ENPP7 (ectonucleotide pyrophosphatase/phosphodiesterase 7)
- GALC (galactosylceramidase)
- GBA1 (glucosylceramidase beta 1)
- GBA2 (glucosylceramidase beta 2)
- GBGT1 (globoside alpha-1,3-N-acetylgalactosaminyltransferase 1 (FORS blood group))
- GLB1 (galactosidase beta 1)
- GLTP (glycolipid transfer protein)
- GLTPD2 (glycolipid transfer protein domain containing 2)
- GM2A (ganglioside GM2 activator)
- GPAA1 (glycosylphosphatidylinositol anchor attachment 1)
- KLRB1 (killer cell lectin like receptor B1)
- LBP (lipopolysaccharide binding protein)
- LCT (lactase)
- NPC2 (NPC intracellular cholesterol transporter 2)
- PIGA (phosphatidylinositol glycan anchor biosynthesis class A)
- PIGB (phosphatidylinositol glycan anchor biosynthesis class B)
- PIGC (phosphatidylinositol glycan anchor biosynthesis class C)
- PIGF (phosphatidylinositol glycan anchor biosynthesis class F)
- PIGG (phosphatidylinositol glycan anchor biosynthesis class G (EMM blood group))
- PIGH (phosphatidylinositol glycan anchor biosynthesis class H)
- PIGK (phosphatidylinositol glycan anchor biosynthesis class K)
- PIGL (phosphatidylinositol glycan anchor biosynthesis class L)
- PIGM (phosphatidylinositol glycan anchor biosynthesis class M)
- PIGN (phosphatidylinositol glycan anchor biosynthesis class N)
- PIGO (phosphatidylinositol glycan anchor biosynthesis class O)
- PIGP (phosphatidylinositol glycan anchor biosynthesis class P)
- PIGQ (phosphatidylinositol glycan anchor biosynthesis class Q)
- PIGS (phosphatidylinositol glycan anchor biosynthesis class S)
- PIGT (phosphatidylinositol glycan anchor biosynthesis class T)
- PIGU (phosphatidylinositol glycan anchor biosynthesis class U)
- PIGV (phosphatidylinositol glycan anchor biosynthesis class V)
- PIGW (phosphatidylinositol glycan anchor biosynthesis class W)
- PIGX (phosphatidylinositol glycan anchor biosynthesis class X)
- PIGY (phosphatidylinositol glycan anchor biosynthesis class Y)
- PIGZ (phosphatidylinositol glycan anchor biosynthesis class Z (Gwada blood group))
- PLEKHA8 (pleckstrin homology domain containing A8)
- PLEKHA8P1 (pleckstrin homology domain containing A8 pseudogene 1)
- SMPD1 (sphingomyelin phosphodiesterase 1)
- SMPD2 (sphingomyelin phosphodiesterase 2)
- SMPD3 (sphingomyelin phosphodiesterase 3)
- SMPD4 (sphingomyelin phosphodiesterase 4)
- UGCG (UDP-glucose ceramide glucosyltransferase)

Link: http://www.hmdb.ca/metabolites/HMDB04975
